Organism: Homo sapiens
Source: Harmonizome dataset TISSUES Experimental Tissue Protein Expression Evidence Scores
Set type: tissue
Association: protein-tissue associations by integrating evidence from experimental studies
Measurement: association by data aggregation

Genes (638):
NUMA1, SPTBN1, AHNAK, APOB, DDI1, NCF1, CEBPB, FLNC, HSPG2, GPI, SPTBN2, NRIP1, CCNB3, NHERF4, LAMA1, LAMA3, LAMA5, COL6A3, VCL, FCGBP, FLNA, AHNAK2, FUS, MUC2, FABP1,
LRPPRC, IRF7, COL12A1, LAMC1, DSP, LAMC3, MYH11, SNORD1C, MT-ATP8, TNC, RPS29, RPL13A, MYOF, RPS18, GPA33, RPL27, CLTC, B2M, LAMB2, TOMM20, NUCLEOLIN, JCHAIN, PIGR, NPM1, UQCRC2,
PDLIM1, KRT26, CD9, KRT27, KRT24, KRT25, DPEP1, SRP14, PTMS, COX4I1, CFL1, LDHB, PDZD9, PPP1R1B, BYSL, LDHA, ELF3, KRT28, TRAP1, KRT20, CAPNS1, SLC25A3, CD93, GCDH, SPINK1,
QRICH1, AKAP12, PLIN4, CLU, CHAMP1, ACTG1, ACTG2, RPS15A, QARS, SLC26A2, CDH1, RPL41, RTN4, RAMAC, RAB13, UGP2, SRMS, ALB, PDIA4, CSRP1, INTS15, PDIA3, CD164, SEPTIN2, SLC26A3,
LGALS3, CD63, MYL6B, CA13, CD74, TNS1, TPM4, TPM3, TPM2, TPM1, ETFA, GAPDH, EIF4G2, CD151, ZNF518B, RPL38, RPL39, RPL36, MDM2, PLP2, LGALS4, CAP1, HSP90B1, FN1, GNAS,
C1S, C1R, HBB, EIF1, S100A6, LUM, RPS3A, KIF23, TFRC, NDUFV2, PFDN5, HMGN2, RPL34, RPL35, YWHAZ, ATP1B1, RPL27A, FABP4, FABP5, CNN1, OLFM4, MT1A, HEXIM1, RPLP2, RPLP1,
RPLP0, KTN1, ATP5MK, MUC5B, NUP210L, HADHA, VAMP8, ALYREF, RPL32, RPL30, ATF4, RPL23A, BSG, FCGRT, TSC22D1, CA2, CA4, PPP1R8, NDUFA1, NDUFA8, H2BC5, H2BC10, SCAF8, RBM5, CA1,
CDKN2B, UQCRC1, C5, SERPINA1, TSPAN3, TSPAN1, TSPAN8, DSTN, HSP90AA1, SCP2, HSPA9, HSPA8, RPS4X, VASP, SLC25A6, SLC25A5, KIF5B, USP48, RPS7, RPS6, ABO, LAMA4, CP, NFKBIA, ARPC2,
DDX17, COXFA4L3, COPA, HAL, SFPQ, DAD1, COX8A, LTF, PCCB, CST3, CYCS, RPS27L, RPS27A, TAF15, RPS5, RPS3, STMN1, RBL1, ACTA2, PDS5B, ZG16, ATP5MC1, TPT1, CADM3, APLP2,
CAPN1, C1GALT1, FKBP8, GPX2, ST6GALNAC1, EIF4B, RPL10A, MYO5B, NDUFB10, CEACAM6, RPS2, VDAC1, RPS9, RPS8, RPSA, RPL29, RPL28, RPL24, RPL26, RPL23, TFF1, TFF3, COL3A1, GTF2I, CEACAM1,
CEACAM5, CEACAM7, ALDOA, SRSF5, RPS12, RPS11, RPS17, RPS16, RPS15, RPS14, RPS19, EIF4A2, VIP, COX6B1, RAB11A, CLDN4, CLDN7, MRFAP1, PARK7, VIM, CSDE1, RPS13, GNAI2, SRSF6, SRI,
AKAP1, ATP5MG, ARHGDIA, CES2, FAM3D, HSP90AB1, RPL36A, NDUFS5, HINT1, EEF2, COX7A2, ACOT7, TENT4A, COX7C, REG4, ARF1, ARF4, RANBP1, A2M, FAU, HNRNPA2B1, PCBP2, CREB3L1, PRR13, TRIR,
STK24, ATP5PB, PSME1, TAGLN2, GSN, PABPC1, POLD1, ID1, SERBP1, SF3A1, HSPB6, GKAP1, CKB, TMSB4XP8, PTP4A2, RPS26P6, HLA-DRA, MIR1244-1, CDK9, RPL14, RPL15, RPL10, RPL11, RPL13, RPL18,
RPL19, SAT1, NDUFC2, PPM1G, LGALS9, UBTF, RPS27, RPS24, RPS25, RPS23, RPS20, RPS21, RPS28, TMBIM6, TMSB4X, VHL, COX6A1, SNX32, MAB21L2, PGK1, CKAP5, OS9, TMED9, RPS26, COX6C,
MUC4, COPS5, UGDH, DYNLL1, EPCAM, COL6A1, RPL37A, NRIP2, FOS, KIAA0753, SOD1, ANP32B, ANP32CP, MUC13, MUC12, NEDD8, LMOD1, HNRNPK, FASN, HNRNPM, WFDC2, ITM2B, KLF5, PCYT2, EPRS1,
EDF1, ECH1, CDHR5, NOP53, ADAMDEC1, LAPTM4A, AQP8, RACK1, FTH1, S100A11, S100A10, S100A14, ACO1, RPL7, HNRNPC, HNRNPD, CD59, H4C5, H4C8, H4C13, HMGCS2, OAZ1, RPL8, RPL9, RPL6,
RPL4, RPL5, RPL3, ACO2, ITM2C, UGT2B17, UBL5, FBL, PLA2G2A, BACC1, HLA-B, ACTN4, EZR, COX5A, COX5B, TSPAN13, INSL5, PHGR1, TUBA1C, TUBA1B, EEF1A1, CALR, DCN, TLE5, CD24,
FTL, MGP, CALM2, CALM1, RPL36AL, LPCAT1, TAGLN, PECR, ATP5F1C, NPC2, ETHE1, SELENOF, RPL12, ENO1, MCL1, GHITM, RPL17P9, RPL18A, MGA, H1-3, H1-5, HSD11B2, CNBP, YWHAH, YWHAB,
YWHAE, DOCK1, RPSA2, PPIB, PPIA, TF, DCTN2, ITGB1, FGA, HNRNPL, GOLGB1, HERC2, MAP7, CAMLG, NUDC, CDH17, BLOC1S1, YBX1, STIP1, UBA52, NID1, HSPD1, TPI1, CTSA, CTSD,
CTSZ, CTSS, PDPN, UBA1, GLUL, LYZ, RPL7A, VWF, XBP1, CLCA4, CAST, ANXA6, PYGB, RPL35A, PFN1, IL32, CALD1, UCHL1, NPEPPS, RAB7A, HNRNPH1, HNRNPH3, HNRNPUL2, TXN, ANPEP,
KIF1C, SELENBP1, RBM8A, GUCA2A, PKM, H3-4, MMUT, ALDH2, CD81, SVIL, UQCRQ, UQCRH, BTF3, GSTP1, CAPZB, TOMM7, HMGB1, EIF3K, EIF3L, EIF3M, EIF3A, TMEM87A, NEFH, MS4A12, NDUFB8,
NDUFB4, NDUFB1, RBM39, P4HB, GABARAP, HARBI1, MYL6, MYL9, MYLK, ATP5MC3, ATP5MC2, GAP43, GRN, ATP1A1, VCP, UTRN, RPL31, RPL37, PLS1, CIRBP, DBI, PRDX6, PRDX5, PRDX1, IFI27,
FXYD3, RHOC, RHOA, HSPE1, TPR, SET, IGHA1, RBFOX2, C1orf35, RNASE1, MYO1D, HSD17B11, LGALS3BP, HP, ACADVL, LMNB2, LMNB1, MRPS22, DES, ATP5PF, ATP5ME, ATP5PD, ATP5PO, ME2, ATP5F1B,
ATP5F1E, NHERF2, CPE, KRT19, CHMP2A, KRT8, HDAC2, SYNM, NOL4L, ZC3H18, DHX9, PSAP, APP, IGFBP7, TXNIP, CLIC1, VIL1, SRRM2, H3-5, H3-3A, RAP1B, ATP5F1A, LMNA, KRT18, TM9SF3,
CMTM2, KANK2, CANX, TBCA, ITLN1, DDX5, HLA-C, CMPK1, ATP5MF, PAFAH1B1, ACTB, STARD10, MT1E, MT1G, NAE1, UBB, UBC, DAZAP2, MYL12A, MYL12B, SPATA33, SNHG12, GPR15LG, HSPB1, IREB2,
CSPG4, PDCD4, HDLBP, KARS1, ATP5IF1, TMEM59, TMEM54, MGST3, MGST1, TMSB10, AGR2, PPDPF, CLCA1

Set: colon
The part of the large intestine that extends from the cecum to the rectum. (BRENDA Tissue and Enzyme Source Ontology, BTO_0000269)
